Organism: Macaca mulatta
Source: Gene Ontology annotations
Aspect: molecular function
Evidence codes: IBA biological aspect of ancestor; IEA electronic annotation

Genes annotated directly (1):
- KARS1 (lysyl-tRNA synthetase 1): enables, IBA; IEA

GO term: ATP:ADP adenylyltransferase activity
Catalysis of the reaction: ADP + ATP = phosphate + P(1),P(4)-bis(5'-adenosyl)tetraphosphate.
Identifier: GO:0003877
Parent terms: is a adenylyltransferase activity
